# Exonuclease Activity (GO:0004527)

Organism: Homo sapiens
Source: Enrichr library GO Molecular Function 2026
Set type: genes annotated to a Gene Ontology molecular function
Resource: http://www.geneontology.org/

Genes (44):
EXOSC7, FEN1, EXOG, XRN2, RAD50, EXOSC10, DCPS, TREX1, DCLRE1B, REXO5, ZC3H12A, ENPP2, ISG20L2, AEN, WRN, MRE11, APEX1, REXO4, ENPP3, FAN1, CNOT6, EXOSC5, ISG20, DXO, EXOSC2,
EXO1, EXOSC6, TRIR, EXOSC1, EXOSC9, EXD1, EXOSC8, ENPP1, CNOT7, ERI1, PDE12, APLF, REXO2, POLG, EXOSC4, DCLRE1C, EXD2, REXO1, EXOSC3
